# PMC2907698__F4

Organism: Homo sapiens
Source: Harmonizome dataset PFOCR Pathway Figure Associations 2024
Set type: pathway
Association: protein-pathway associations extracted from figures in published literature
Measurement: association by literature curation

An example of combined analysis of three identified regulatory modules (Pathway Figure Optical Character Recognition, )

Genes (20):
- JUN (Jun proto-oncogene, AP-1 transcription factor subunit)
- PTEN (phosphatase and tensin homolog)
- FAS (Fas cell surface death receptor)
- BAX (BCL2 associated X, apoptosis regulator)
- ATF2 (activating transcription factor 2)
- PRKX (protein kinase cAMP-dependent X-linked catalytic subunit)
- DUSP4 (dual specificity phosphatase 4)
- BID (BH3 interacting domain death agonist)
- BRAF (B-Raf proto-oncogene, serine/threonine kinase)
- CALM2 (calmodulin 2)
- BCL2 (BCL2 apoptosis regulator)
- NFATC2 (nuclear factor of activated T cells 2)
- BORA (BORA aurora kinase A activator)
- RHO (rhodopsin)
- PCNA (proliferating cell nuclear antigen)
- BAD (BCL2 associated agonist of cell death)
- EGFR (epidermal growth factor receptor)
- GRB2 (growth factor receptor bound protein 2)
- JUND (JunD proto-oncogene, AP-1 transcription factor subunit)
- MAX (MYC associated transcriptional regulator X)

Study: PMC2907698
Link: https://pfocr.wikipathways.org/figures/PMC2907698__F4.html
